Transcription factor: MYT1 (myelin transcription factor 1)
Species: Homo sapiens
Database: ChEA3 tissue library, lymphatic
Content: genes co-expressed with the factor in samples of this tissue

Co-expressed genes (300):
AKAP8P1, SLC4A4, FOLH1, NCAM2, RP11-1081M5.3, PRAC1, KLHL1, CTC-830E23.1, SLC30A4, SLITRK3, DDC, STXBP5L, CPNE3, NETO1, RANBP3L, AR, LUZP2, UGT2B17, RP11-810K23.10, SI, PPFIA2, OR51A9P, HOXB13, GAGE12J, RPS26P5,
PRKD1, RP11-810K23.9, OPRK1, MME, RP11-512G4.1, GULP1, PEG3, LRRC31, OR11J2P, TTC6, RP11-12N13.2, STEAP2, CSMD1, EFL1P2, OR11J5P, EPHA6, MANEA, BCAP31P1, VDAC2P1, RP11-500K19.2, AIDA, HTR2C, CNTNAP4, NF1P1, FBXL17,
SVIP, GRK1, SELENBP1, SDHDP1, ZBBX, EDN2, EEF1B2P8, HNRNPA1P73, MAGEA2, MTCO3P38, ZNF519P3, THAP12P4, CARS1P2, TMEFF2, MTND4P17, PPP3CA, FOXA1, ARHGEF26, RP11-744O11.2, DSEL, GAGE1, LDHAL6EP, NF1P9, TMEM144, RP11-895M11.2,
RP11-1J11.1, BSNDP2, RP11-678L1.1, NF1P2, AC142525.1, RBMY2YP, RP11-521A24.1, RP11-498E11.2, BARD1, RP11-429A20.2, AC133551.1, GTF2H2, TP53TG3F, GPRIN2, OCLN, NIPSNAP3A, KDM6A, RP11-478B11.2, C10orf62, PAGE1, MAGEA6, RP11-747E23.1, RP11-419C19.3, ADGRG6, RP5-1046G13.2,
OR1AA1P, MAGEA3, RP3-431C21.1, RNF224, MARK2P15, RP11-1267H10.3, ANK3, RP11-393K19.1, VCY, VCY1B, PTGFR, RP11-497H16.8, RLN1, GAGE12F, GAGE12G, IL1RAPL1, RP11-476J6.1, RBBP8NL, FOLH1B, PATE3, OR7E96P, NBEAP1, OR13K1P, RAB6C, STEAP1,
MMP16, MTND3P7, RLN2, RP11-20I6.1, EPB41L4B, LRBA, MNX1, SNX18P12, HOXC13, CSAG1, NAALADL2, RP11-137L10.5, GPR158, USP54, IGHV1OR15-6, MAGEA12, TNFRSF19, ST13P2, CFAP276, PLEKHB1, ADGRV1, VTA1P2, RBMY2WP, RP11-846F4.10, NLGN1,
ABHD10, OR13C5, OR7E91P, TEX19, CTC-461H2.2, RP11-1267H10.4, TBX3, CLUL1, AP1M2, DEUP1, RP11-928F19.3, CDK19, ACP3, AC140725.8, NADK2, OR8D1, GTF2H2B, SACK1A, RP11-629O19.1, DNAAF11P1, RP11-419C19.1, CSAG4, PLEKHH1, PRAC2, RP11-195E2.1,
RP11-32B5.2, DBT, GARIN6, SSX2IP, RP5-981L23.2, CYP2C58P, OR13H1, CTC-535M15.1, IL38, RP11-241F15.1, OR8B6P, BDP1, CNTN5, SNX18P23, PCDHB5, UGT2B15, RPL18P13, USP24P1, RPS3AP2, RP11-241F15.3, SRMS, RP11-288G3.4, PNMA6B, DSC2, ZNF519P2,
GTF2IP3, RP11-173M1.5, RP11-566K19.11, OR52E7P, RP11-548K12.3, AC009237.2, RP11-439M15.1, DEFB126, RP11-529P9.1, TMEM38B, USP43, SH3RF1, RP11-745H7.1, USP9Y, HMGN1P12, PLGRKT, RP4-718P11.1, RP11-72M10.4, SYT4, RP3-405J10.5, PHF2P2, CYP2C19, MB, TP53TG3B, ZNF648,
ARG2, DNASE2B, OVOL2, FRMPD2, RP11-744K17.8, RP11-10G15.4, PDE10A, AC068831.17, RP11-566K19.8, RP11-241F15.10, OR8D2, SNX18P10, OR2H1, EEF1A2, STX19, ATP1B1, FAAH, RP11-89C3.2, PKP3, ZIC2, RABL3, CFAP52, CSPG5, GAGE13, ISX,
RP11-713P14.1, CHPT1, CLCN3, MIA3, RP11-341B24.3, AC124312.1, CBS, TMEM125, RP11-299A16.1, PCDH11Y, C6orf118, WDR72, OR13C2, GRB10, RIT2, LENEP, LRRC9, PRUNE2, ZNF29P, AC006116.14, CDRT15P10, RP11-815I9.5, OR8B12, OR8B2, ISCA1P4,
MAGEC2, CFAP69, RP11-12D24.6, PCCB, TM7SF2, SYCE3, AC003989.3, COX7B2, RP11-268G12.2, RP11-40A7.2, OR52E4, BNIP3P39, ITPRID2, ATP5MC1P3, CARTPT, AL445183.1, OR52Q1P, KCNN2, MARCHF11, RP11-1267H10.1, CTBP2P1, HLA-Z, RNF187, OR4F28P, GSTA6P
